GO term: mitotic centrosome separation
Species: Bos taurus
Database: Gene Ontology annotations
Description: Separation of duplicated centrosome components at the beginning of mitosis. The centriole pair within each centrosome becomes part of a separate microtubule organizing center that nucleates a radial array of microtubules called an aster. The two asters move to opposite sides of the nucleus to form the two poles of the mitotic spindle.
Identifier: GO:0007100
Parent terms: is a centrosome separation; is a mitotic cell cycle process; part of mitotic nuclear division
Aspect: biological process
Evidence codes: IBA biological aspect of ancestor; IEA electronic annotation

Genes annotated directly (3):
- NDEL1 (nudE neurodevelopment protein 1 like 1): involved in, IBA
- NUP62 (nucleoporin 62): involved in, IEA
- AURKA (aurora kinase A): involved in, IEA
